# Progressive Familial Intrahepatic Cholestasis 9

Organism: Rattus norvegicus
Source: Rat Genome Database disease ontology annotations
Evidence codes: ISO sequence orthology

An autosomal recessive disorder characterized by onset of cholestasis associated with increased serum gamma-glutamyltransferase (GGT) in infancy or early childhood. Caused by homozygous or compound heterozygous mutation in the ZFYVE19 gene on chromosome 15q15.

Genes annotated directly (1):
- Zfyve19 (zinc finger FYVE-type containing 19): ISO from OMIM; ISO from ClinVar PMID:25741868

Identifier: DOID:9002381
Synonyms: PFIC9
Parent terms: is a progressive familial intrahepatic cholestasis
